dermatan sulfate proteoglycan catabolic process
Rattus norvegicus, Gene Ontology annotations

The chemical reactions and pathways resulting in the breakdown of dermatan sulfate proteoglycans, which consist of a core protein linked to a dermatan sulfate glycosaminoglycan. The dermatan sulfate chain is composed of the repeating disaccharide unit beta-(1,4)-D-hexuronic acid-beta-(1,3)-N-acetyl-D-galactosamine. The former can be a mixture of sulfated and nonsulfated D-glucuronic and L-iduronic acids and the latter can be O-sulfated.

Identifier: GO:0030209
Synonyms: chondroitin sulfate B catabolic process; chondroitin sulfate B catabolism; dermatan sulfate breakdown; dermatan sulfate catabolism; dermatan sulfate degradation; dermatan sulphate catabolic process
Parent terms: is a proteoglycan catabolic process; is a dermatan sulfate proteoglycan metabolic process
Aspect: biological process
Evidence codes: IEA electronic annotation; ISO sequence orthology

Genes annotated directly (5):
- Arsb (arylsulfatase B): involved in, ISO
- Hexa (hexosaminidase subunit alpha): involved in, ISO
- Hexb (hexosaminidase subunit beta): involved in, IEA; ISO
- Ids (iduronate 2-sulfatase): involved in, IEA; ISO
- Idua (alpha-L-iduronidase): acts upstream of or within, ISO | involved in, IEA; ISO
